Gene set: GAPDH
Species: Homo sapiens
Database: Harmonizome dataset Pathway Commons Protein-Protein Interactions
Description: glyceraldehyde-3-phosphate dehydrogenase. This gene encodes a member of the glyceraldehyde-3-phosphate dehydrogenase protein family. The encoded protein has been identified as a moonlighting protein based on its ability to perform mechanistically distinct functions. The product of this gene catalyzes an important energy-yielding step in carbohydrate metabolism, the reversible oxidative phosphorylation of glyceraldehyde-3-phosphate in the presence of inorganic phosphate and nicotinamide adenine dinucleotide (NAD). The encoded protein has additionally been identified to have uracil DNA glycosylase activity in the nucleus. Also, this protein contains a peptide that has antimicrobial activity against E. coli, P. aeruginosa, and C. albicans. Studies of a similar protein in mouse have assigned a variety of additional functions including nitrosylation of nuclear proteins, the regulation of mRNA stability, and acting as a transferrin receptor on the cell surface of macrophage. Many pseudogenes similar to this locus are present in the human genome. Alternative splicing results in multiple transcript variants. [provided by RefSeq, Nov 2014] (NCBI Entrez Gene Database, 2597)
Link: http://www.ncbi.nlm.nih.gov/gene/2597
Set type: interacting protein
Association: protein-protein associations from low-throughput or high-throughput protein-protein interaction data
Measurement: association by data aggregation

Genes (2330):
NOC3L, PPM1B, CYP2C8, FLNB, CCDC22, MAP2K7, HMGB2, ERP29, SAFB2, SEC16A, IPO7, RPL37A, GRSF1, CHERP, PTPN1, CAV1, GLS, CKM, RPS9, MAP3K3, TEX10, SPTAN1, FEN1, EFTUD2, PRTN3,
RBM3, PDHB, RXRB, CCT8, GLMN, TINF2, SMARCC2, MAP2, XRN2, PRMT1, LGALS1, FLCN, PSMD6, EEF1A2, SF3B3, RBM15, YBX1, FBL, ATP1A1, EIF3D, NOLC1, RPL24, HNF4A, LYAR, DEFA4,
RALY, MYL12A, AKAP5, KBTBD6, ESD, BCAP31, RPF2, RTCB, FUBP1, KRT85, HIC2, HTT, CAMK2G, JUP, ATG4A, MARK3, EHMT1, SARS1, ISY1, NONO, PRKAR2A, LEO1, LTN1, APOB, EEF1A1P5,
RRS1, NEK9, H2BC17, RPS24, GTPBP4, H2BC13, ADRB2, NME2P1, ITGA2, ACSL3, GTPBP1, MAP1LC3B, RPL7A, JCHAIN, PSMC2, KRT76, BCKDHA, TTC9C, HNRNPC, UTRN, LONP1, ANXA3, IRGQ, UBE4B, UBE2L3,
BASP1, SNW1, MIDEAS, RFX1, RANBP2, RPL3, PPM1D, MAGEE2, RPL27A, TK1, ARFIP1, ERLIN1, NUCLEOLIN, GNAS, TUBA1A, DYNC2H1, CSPG4, COPS4, ATP5PO, H1-10, DYNC1I2, PHLDB1, WDR62, SCYL2, RPS21,
BEND5, CHP1, TIAL1, MAOA, UBC, PSMB4, PPIA, ATP2A2, AMPD1, MYO18A, RPL34, HSPA5, PRP4K, EHD1, RNMT, DRG1, STRN3, DDX3X, COPS2, C8orf33, RPS13, ACSL4, KRT73, FERMT2, CSN2,
MTREX, RPS6KA3, CDK7, STIP1, AKAP9, SMARCB1, H3C2, NAA38, NUP210, NQO1, GNB3, RPL10A, SUB1, PRDX3, ITSN2, SQSTM1, RAP2C, ALDOC, ANXA7, TUBB6, TUBGCP3, TBC1D4, CBX3, EMG1, ATG16L1,
CAPZA1, LANCL1, NUDC, ACO2, PTGR3, DEPDC7, KCNE3, DAG1, SERPINB6, RPL4, GOLGA7, DNAJA2, UBE2V1, HBG1, ACTG1, CLNS1A, UBQLN2, ZRANB2, ATP6V1E1, DDOST, SERBP1, GULP1, VCL, ENAH, PPP2CB,
PSMB6, MAG, VIM, PGAM4, SHROOM3, SMARCC1, LAS1L, CAMKK2, CDK1, H4C6, EEF2, RIF1, KRT4, SLC2A4, NDUFS3, ECH1, TMOD2, PLA2G4A, NACA, NACC1, VAMP2, TPM1, KLB, CSNK2A1, WDR33,
AKAP11, GPA33, HSPE1, ALDH9A1, NHERF1, API5, GPC4, DDX18, CD44, BOLA2, GRM1, AQR, HDAC1, MAP1LC3A, CPSF6, THOC6, SMARCE1, PSMA4, PABPC4, AKT1, KRT15, CAT, ERAP1, DKC1, GNB1L,
FLNA, ATG3, AR, RPL19, FASN, MARK2, KIDINS220, RPL13, UBE2K, FLII, SRP68, PDE4D, MARCKS, FCSK, RPL38, RCC1, TLN1, INPPL1, ARR3, ERCC6L, MED12, CKAP5, STK3, DDX21, DHX16,
DSP, PEA15, KRT80, SRC, UBE2S, CWC15, RAB33B, FARSB, GEMIN6, NAP1L4, NDC80, LETM2, MYOC, RNF17, GSDME, ACTB, EPDR1, COPA, LIG4, ACLY, SCAF8, ACTR3, TPT1, MIF, LIMS1,
AKAP7, EIF2AK2, SIRT1, UBE2O, NUP88, TSLIG3A, EIF3A, ATG7, TTN, CD55, ETF1, ILF3, ITPK1, EBNA1BP2, RAD18, MDM2, RPS6KA1, HSPA9, GNAI1, CAPG, VCAM1, MRPL16, WDR5, PRKAA1, TMC1,
MYDGF, PARVB, CD9, AP1B1, ADD1, EED, LRP11, MATR3, ERH, DDX17, RBM4, CWF19L1, CNOT3, PSMD4, NAP1L1, PPT1, DHX57, BLVRB, SF3A1, GMPS, POLR2E, FLOT1, PRH2, SEC13, RTRAF,
LRRC40, RUVBL2, MAPK8, RPL23A, SRI, PFDN1, POTEF, H2BC26, VPS35, AFDN, COPG1, YES1, PIM1, ASPH, CTNNB1, CACYBP, DNM2, UBTF, ECPAS, S100A11, RPL30, FBXO2, SAMHD1, ETV6, DNAJA1,
UBR4, IQGAP2, ATP6V1G2, RCC2, DNM1, ANLN, TENM3, EIF4A1, COPS5, DNAJC7, HELLS, PTGES2, PLOD3, GUSB, DES, CAMK1D, PLIN3, DHX36, BUB1B, CDK9, PHB2, HSD17B4, PPP1R12A, SUMO3, PRKAG2,
MRE11, RPS23, RAB15, TAGLN2, OLA1, H2AC13, YTHDF3, PAIP2, RPS19, STAT1, C1QBP, STAB1, CTNNA1, ACAT1, ATP1A2, PPP3R1, SART1, PRKD1, PCK2, RPL21, GATAD2A, RRP12, PDCD6IP, HLA-A, RPS11,
EDC4, HSPB1, H2AC4, ELAVL1, HERC2, YLPM1, PSMC4, MYH14, CALM1, VARS1, PELP1, SNRPG, SNX3, TFRC, PICALM, EIF5B, PIP4K2C, DGAT2L7P, GP1BB, DNAJB1, TOP2B, SERPINB2, LAMA4, PCCA, IGHG2,
ACTR2, SMARCD1, NQO2, ARPC5L, TNFRSF1B, EIF3E, EPN1, CAV2, ROCK2, IGHG1, SRSF1, CKB, PPP1CC, UPF2, RRBP1, PRPF3, LSM14A, U2SURP, LDHB, CKMT1A, CBL, CIRBP, SF3A2, VSNL1, ENO3,
ATXN2L, H2AJ, ANXA5, EIF4B, RPL32, KRT6A, RALA, RPL36A, RFX5, SEC24A, UBN1, HBZ, KTN1, MARK1, ANXA4, SCCPDH, SNRNP27, MAP7D1, RBM10, DNAAF4, RANBP6, SUPT16H, ARL8B, DAP3, DSC1,
DDAH1, TANC2, MAPK1, HSP90AA2P, FAR1, STXBP5, SLC1A5, BUB1, GCN1, SEH1L, GTF3C3, CHEK1, TRMT2A, ATP6V0D1, NAA15, HSP90AA1, PFDN4, MSR1, CALU, CPSF3, NPEPPS, AGO1, PARP1, PCM1, TCOF1,
HEBP1, MACROD1, HTATSF1, LTF, CDIPT, RPS29, SDHB, SHC1, IPO4, HDHD5, RPL7L1, MMP2, VDAC1, RHEB, CDC16, LAP3, KRT9, HSPA1B, REPS1, XPO5, SENP3, NOP56, AXIN1, PEF1, MAT2B,
CSE1L, STK10, ERCC1, RPL7, SUGT1, PKN2, PSMD1, TGM1, TUBB4B, NPAT, PSMC3, L1CAM, HNRNPD, PAFAH1B3, EIF2S3, LSM7, AIMP2, GAS7, TPR, TUBB8, RCOR1, STRAP, TSR2, PFKFB3, SRP54,
MACF1, HK2, PTER, MARCKSL1, ACTN4, ACADVL, CYTH1, RBM22, PDZD8, CSNK1A1, DFFA, SNX12, EPCAM, TYMS, ACTN1, H2AC21, EPS15L1, SIAH1, DPF2, RPS25, PIN1, TPX2, PDHA1, EFHD2, GNAI3,
IGHM, TRRAP, CNN3, ATP5MG, IRS4, CBR3, PPM1A, ACSL5, SEC61B, OPA1, ANKAR, RBM12B, DNMT1, CDK5RAP2, PPIF, CALB1, PKLR, G6PD, LASP1, CTSD, PHF5A, AHCY, NDUFS1, SNRPD2, CDK2,
DPYSL2, AIP, TYMP, HNRNPA1, UGDH, KYAT3, FIS1, NUP155, NKTR, PRPF4, BAG6, CNOT9, ANAPC1, H2AC7, PSMB2, CCT6A, RAB2A, DCTN2, FUS, SNX2, EIF3H, POU5F1, KLHL12, CPAP, LMNB1,
ATP1B1, ZC3HC1, IDS, CAPZB, S100A6, USO1, RASSF5, PRRC2A, PPP2CA, TMOD3, HBG2, RPL31, CAPN1, HEBP2, PDS5A, HAT1, MCCC2, CALR, LGALS7B, NUDT4, CPNE1, GUCY2F, RAP2B, PRKCZ, EXOSC4,
EZR, GPRC5A, SERPINB13, CAMK2D, NTPCR, CDKN2A, PSMB5, TAB1, HNRNPH3, EXOSC1, GRPEL1, MAP1A, PROCR, USP39, SEC31A, TMEM33, EMD, POLR3D, YWHAG, KCNAB2, SNRNP200, RFC1, PLEC, SMARCAD1, ALDH18A1,
DYNLL1, RFC4, PABPN1, THBS1, STAT2, PLD2, NCAPH, SLK, RAB2B, PES1, TF, SRP9, HNRNPUL2, POLD1, RIN2, HMGB1, GEMIN4, HMGA1, AGR2, MYO1C, APRT, PCBP3, COPB2, TALDO1, IK,
MDH2, EEF1D, SPTBN1, MYO1B, PREP, KRT71, PFKL, LTV1, SPTA1, RFC2, RIGI, XPNPEP3, KCNH2, ACTG2, HLA-H, MKI67, FLG, MED4, SIK2, NCAPD2, RPL13AP3, HK1, GAR1, CLTA, MELK,
HNRNPLL, KRT31, FKBP1A, EPS15, UTP18, VPS13D, H2BC12, ATF2, SPEN, CYTH3, SSRP1, RPLP1, CCNT1, PCMT1, ARL15, ALB, RAB7A, NEK1, ENO1, CUL9, IQSEC1, ARHGAP17, GDI1, TBK1, PRKAA2,
HSP90AB2P, HSP90AB1, PUS7L, CUL3, GCDH, EGFR, STK33, HNRNPH2, RBM5, IPO9, CDK4, PSMD2, EIF3I, DIDO1, PFKP, ELF2, LDHA, RPN1, ERAL1, EXOC4, RPL35, EIF3B, EHHADH, SNRNP70, MTAP,
DNAAF5, APOD, A2M, PRKCSH, VAC14, VPS51, LARS1, CTSH, RAB39A, PPA1, NCCRP1, AAMP, HADH, PRKG1, CDK17, VPS33B, SRSF10, RPS28, RO60, ACOT8, NSUN2, DYNC1LI2, SRSF7, RFC3, H2BC18,
CD276, SNAPC4, TUBA4B, EEF1G, SEC61A1, MTR, IFRD1, RANBP1, DSG2, DOCK8, IGLC1, TBKBP1, GFM1, IPO5, PUF60, GOT2, PIK3C2A, PACS1, SAR1B, PDXK, BYSL, TPM4, ADAP1, CAMK2B, QARS,
PDIA3, TFAM, RPS26, GANAB, UPF1, XPO7, PLXNB2, BCLAF1, WBP2, UBAP2L, MVB12A, DHRS2, DYNC1H1, B3GAT3, UBQLN1, EIF4H, UNC45A, MTHFD1, ATP5ME, PTPN9, HNRNPK, ZCCHC8, FAM120A, RTN4, CTSG,
LYPLA2, PRKACA, SLC3A2, CYP19A1, HCLS1, MCM6, KHDRBS1, PSTPIP2, DEFA3, PABPC1, UBL4A, MED14, LUC7L2, SETD3, SNRPB, RBMX, PCBD1, COG6, RAP1GDS1, GART, ACTBL2, MAP1B, CD4, DDB1, MAP3K7,
ATP5F1B, KRT6C, MCM5, KRT10, PRPF8, RRAS, SPIN3, FAR2, EPRS1, FERMT3, PCCB, GLO1, TUBB1, CHTOP, HIRIP3, HP1BP3, PRKCI, IQGAP1, OAT, RABL6, KRT17, LGALS3, PI4KA, PPP1CA, COG4,
CLASP1, UGP2, KRT82, SNX5, PRKAB1, GSK3A, S100A9, UQCRC2, TUBA4A, AGRN, COPS6, YARS1, TECR, EIF4G1, MROH1, ATN1, DARS1, RAB1A, SRP14, RAB5B, FAU, DECR1, RSL1D1, CNOT10, GOT1,
TBL1XR1, POLR1F, PLCD3, APOBEC3B, MDN1, EIF4G2, NDUFA2, CAMK1, ASB15, SF3A3, MAPRE1, TRAF1, SDHA, LLGL2, HSPH1, LARP1, TUBA3C, HNRNPR, LCK, GYG1, HIP1, PRDX2, TRUB1, ARL1, RPL6,
DCXR, FAF1, NEDD4, H1-4, SNRPA, CIZ1, FKBP6, EEF1A1, TWF1, SVOPL, LGALS4, RPL15, CDC20, SART3, RAB35, SYN2, ATIC, PSMD12, TRIP12, RNF32-DT, CPOX, UCK2, DSG1, STXBP1, CFL1,
RBM14, KIF21A, WDR77, SFXN1, GARS1, STK4, TPPP, MSN, POLD2, PCDHA4, SND1, TNPO1, FLNC, SCP2, C18orf32, GNAI2, SUMO4, CAPN6, ARFGEF2, MYH10, LPCAT2, CDK6, STOM, H2AC14, PCP4L1,
HPRT1, STRBP, HSP90B1, ADAR, NKRF, SLC5A3, HRNR, AKR7A2, PTK2, CYP11A1, RNH1, NXF1, H2BC7, TSLIG3B, BZW2, TGM3, INTS3, ANAPC2, KRT5, LYZ, ALDH2, CAD, RPL17, POLR1C, HEATR1,
ATP6V1C1, CDC27, ATP6V1H, RPLP0, HIP1R, MAD1L1, GPN1, RAB11B, LRRC47, SCARB2, KIF4A, NSDHL, TPD52L2, XAB2, POF1B, SMG1, LGMN, BABAM2, HNRNPA0, TCP1, DHX9, RSU1, SRSF9, CD109, NANS,
GPI, IARS2, CHCHD3, ASAH1, RASSF1, SMARCA5, MAP3K14, CNN2, MCM3, HYOU1, SIK3, MYO1F, DDX39B, OSMR, UBE2N, DRC4, CASP10, COPE, TUBA8, GTF3C2, EIF1B, VPS36, TAF15, PKP1, CDC23,
MRPL43, DDX1, MAP3K1, TPM3, TANK, RBM4B, GRB2, POU2F1, PNO1, PSMB7, PSMA1, ISG15, MYO1E, RPL36, RBBP4, CSTB, HNRNPU, PFDN6, KCNAB1, F7, RDX, TRPV4, PSMD9, TARS1, MOGS,
FYCO1, PIK3CA, ASNS, PDIA2, CTNND1, AP3B2, S100A10, RAN, NUCB2, GLRX3, TRMT112, RAC2, RTCA, GNB2, ZNF510, SERPINB3, TAF5L, FTSJ3, SRRM1, SEPTIN7, COG1, PSMA3, RPSA, NASP, THRAP3,
NAA10, SNAPIN, HDAC2, BSG, PYCR2, NUDT3, WDFY3, IMPDH2, NFYC, RCN2, EXOC5, XPO1, COPG2, SET, PDIA6, KDM1A, PPIL1, PABPC3, DAGLB, KRT24, HNRNPAB, RPL12, SLC25A1, CPT1A, HNRNPUL1,
SH3BGRL2, PTPN23, HNRNPDL, CPSF2, NCKAP1, RFC5, PRKCA, TRIM41, SF3B2, TNK2, TUBGCP2, RPS7, ARHGEF11, MRTO4, MACROH2A1, SHMT2, DDR1, H2AC19, VSIG8, PLAA, RACK1, DNAJC13, CELF2, CUL4A, BZW1,
NUP93, YWHAZ, ACSS2, H2AZ2, QDPR, CTPS1, COMMD5, KEAP1, EEA1, GEMIN5, APP, TLN2, MYL6B, TMPO, PARVA, TXN, NPM1, ZBTB7C, SLC25A13, ARID1A, RBBP6, PPIH, ATAD3A, UBE2NL, PSAT1,
CCNB1, C11ORF48, PRPS2, TARDBP, HNRNPA3, IGKV1-5, TIMM9, CD46, DDX42, PSME3, ANPEP, COA6, H2AX, MYG1, PRKCD, INTS1, ASB16, SNRPB2, H2BC21, PPP1CB, RCBTB1, HSPA12A, SRP72, PLS1, DYNC1LI1,
ANP32A, ORC2, RPL26, CUL5, RAB3C, NRG1, DENND3, CRYZ, KHSRP, RRP1B, NUDT1, NOM1, GYS1, CDK3, RPS15A, SMARCA4, RAB5C, OXCT1, QKI, SUPT4H1, TXNDC5, ERO1A, PITPNB, NOP10, TEFM,
ECT2, H2BC11, PTPN11, MCL1, TRMT6, STAT5B, ANXA11, SERPINB4, OSBP, TUBB, HACD3, DNAJC10, EIF2B4, GPS2, CS, CHLSN, CEP290, LOX, ZNF326, AFG2A, ETHE1, SF1, COPZ1, FERMT1, PPL,
COPB1, SLC25A5, PURA, RPS4X, PRCC, DDX19B, HSPA6, MPZL1, MYO15B, KPNA4, USP26, CAND1, H2AC20, TUBB2A, LAMTOR5, EXOC2, AHNAK, DSC2, USP10, PPFIA1, EXOSC9, EIF2AK4, AAK1, QPCT, DIAPH1,
BRD2, SRPX, DDX6, ITGA5, GGH, EPHA3, OSTF1, TIMM44, MED12L, ACTA2, MAPKAPK2, KYNU, CPSF7, MAP4, SLC25A6, EIF3M, BPGM, ACTL6A, BCL2L2-PABPN1, XPOT, TOP1, SNRPA1, FN1, KIF5B, DDX3Y,
GSK3B, PSMB1, PIP, ARF4, DHX30, POTEE, RASAL3, IQGAP3, CDK5, GTF2I, SH3GL2, MDH1, CARD10, LENG9, TRIM45, PSMC6, SRSF2, MRPS11, EIF4G3, EHD4, CRKL, RPS6KA4, PPP2R2A, GBP1, FOLR1,
PGAM2, CDC73, CORO1C, RAB3GAP2, THAP1, HNRNPA2B1, ETFA, ACP1, CSNK2B, CARM1, PDCD10, ACTR1A, SGTA, EIF2S1, GBA1, DDX27, SRSF4, NCAPG, CDC5L, CUL2, DDX39A, RPL18, STAT3, KRT13, ABAT,
TRA2A, RAB11A, CAPRIN1, MAP3K11, AURKB, RPL8, S100A7, FDFT1, ALDOA, EIF2D, AK2, PFKFB2, MAP7, PTBP1, GNL3, MYLK2, RAB10, AURKA, PNP, EXOC1, RPS6KA6, AHSG, ATP6V1B2, CYC1, GNE,
SLC16A1, KRT19, HSPA4, ILF2, TPD52, PRKAR1B, DOCK7, CKAP4, H1-1, MAPK3, MYL6, ABCF1, MOB1A, SCRIB, PRDX6, CYP4Z2P, PXN, LDHAL6A, RPL26L1, VAPA, RBBP5, LYPLA1, DAZAP1, SGK1, AP2A2,
PCNA, BMP2K, EEF1E1, PAK4, ARPC4, USP24, RPL35A, H1-2, KPNA2, PSMA6, PPP5C, PIGS, H2BC9, KRT78, DDX19A, INPP4B, CCT2, DSG4, EXOSC2, LBR, NUP188, MCM7, LMO7, PAICS, PIK3R2,
PELO, S100A8, EPPK1, RPS10, GTF3C4, COPS8, NUP214, OXSR1, FBXO6, ZNF638, CCT7, KRT18, PHB1, CDKN1A, HLTF, PRXL2A, PKN1, SMC3, CAVIN1, NUP107, CD81, DBN1, PAFAH1B1, SKP1, PRRC2C,
RPL14, STAG2, NIP7, PNN, SAFB, PSMD13, MTHFD1L, H2BC15, DLD, AP2A1, MET, FAM91A1, EXOC7, TUBA1C, DGKZ, SMN2, EIF5A2, ARGLU1, HSD17B10, CALML5, ARHGEF1, IGHA1, VDAC2, AZU1, FANCD2,
VPS33A, TRIM28, TUBB3, ZNF207, PUS7, ZNF512B, ITGB5, GSTK1, KIF2C, GABARAPL2, KRT16, H2AC6, IQCB1, MRPS14, ACACA, ATP5F1A, TIMM50, MMRN1, PRDX4, UBB, RPS3A, PPP2R1A, BAZ1A, RPL28, IGLC6,
DDX54, SURF4, SNRPD3, MINPP1, ITGA4, HSPA4L, YWHAQ, PRKDC, PCNT, TIA1, BTBD2, DSTN, FOXK2, RPS12, RAC1, CBR1, PYCR1, GEMIN2, HNRNPA1L2, LIG3, ARF6, KRT6B, H1-6, YAE1, ELANE,
HBA2, BAG4, KPNA3, PSMD3, KARS1, THEM6, DCD, EIF6, RPL10, CHD1L, POU2F2, DHX8, SMC4, BSN, IKBKE, SAG, PGD, SPINDOC, KIF11, COLGALT1, LMNA, ZC3H4, BID, RPL27, FNIP1,
HES1, ITGA6, SERPINB1, KRT3, ELMO1, YBX3, YWHAH, RAP1B, GABARAP, SMC1A, DUSP23, AIFM1, ZWILCH, NSF, YWHAB, SLC2A1, SELENBP1, ZYX, CPSF1, INTS6, SDCBP, HDLBP, RPS6, DEFA1, TKFC,
GLUD2, METAP2, VPS45, PCBP2, ZC3HAV1, MRPS22, SF3B4, HNRNPM, FLG2, TBC1D2B, ANKHD1, FSCN1, IGKC, DGKE, NME2, DMBT1, KRT75, KLC1, WDR11, AKT2, EIF4A3, LRRC15, P4HB, NBR1, H3C15,
COPS7A, BTAF1, ABCF3, H3-4, CLTC, PSMA7, KRT77, OTUB1, PDE4DIP, PFDN2, CNTNAP2, SEC23B, ORC3, SRSF5, STX3, SEC23A, KRT27, MED16, PMVK, CAPNS1, HIRA, HBE1, SYMPK, SUMO2, PYGB,
RALB, TP53, RPS27, MEMO1, PTK2B, DOK1, ACTC1, STMN1, CDH1, UBXN1, CSNK2A2, EXOSC10, H1-0, CHMP4B, ARHGDIB, LRRC59, PRDX5, LARP4B, RPL11, KNL1, PSMC1, SPIN1, RBM34, STK38, FH,
HNRNPCL1, ARHGAP1, SACK1H, MYL12B, CCT3, AFG3L2, PRPF40A, ARCN1, MOV10, MAPK13, BUB3, RAB6A, COXFA4, AKAP8, IGLC2, RBM45, PDLIM7, PSPC1, ALDH1B1, PRPF19, SSB, GLA, NADSYN1, NAT10, RPA2,
TRMT61A, DHX29, EPS8L2, CLINT1, VAMP8, EIF5AL1, HSPA1L, RPL10L, DBR1, TRIM21, EIF4A2, VTA1, FKBP4, PDIA4, G3BP2, PDPK1, NUAK1, GPC6, WEE1, GOLGB1, ATP5F1C, UNC80, PGM2, UBR5, AP2M1,
SRM, KRT14, SYK, C11orf58, ATP2A3, PUS1, SNRPD1, BRD4, RPS2, PGAM5, NIPBL, RPS6KB2, DOCK5, DDX55, ZNF787, ARHGAP8, TP53BP1, AZI2, CSTA, RBM28, MTA3, CANX, PIGK, ULK3, DDX41,
PWP1, FIG4, SHMT1, MARS1, UBE3B, KAT5, HADHA, RBBP7, FUBP3, TERF1, SLC25A12, CD2AP, EPB41L3, DCPS, ERC2, KRT33B, MAPK14, ARHGAP21, TFG, RPS20, TRIP13, YWHAE, FIP1L1, NIPSNAP1, DHX15,
CENPF, LSM3, TUBA1B, ARF1, TNPO2, TUBG1, RBM7, UQCRC1, SNRPF, HNRNPH1, POLR1B, H2BC3, ANXA6, AGPS, MSH6, MPO, CPLX1, UHRF1, ACTA1, AP3S1, TTBK2, ERP44, ALCAM, CHMP2A, GFAP,
APOE, MAT2A, DNM1L, STARD10, ARRB1, CUL1, SEC24C, UBL5, LLGL1, TMX1, THOC2, ALDH3A2, PYGL, ITGB1, SRPK2, YTHDC2, SFPQ, TNIK, SMC2, USP25, SRSF11, ACOX1, IGF2BP1, H2AC12, UMPS,
DLAT, TRIM25, GDI2, EEF1B2, PGAM1, MYBBP1A, PPFIA3, SSR4, KPNB1, RANGAP1, GTF2B, XRCC5, XPO4, EPB41L2, PHKA2, MYH9, RPL13A, KANSL1, PLK1, CNBP, DDX20, PLCB3, RAB14, CHUK, ANKRD17,
TKT, MYH11, YEATS4, BRD7, CSNK1A1L, H2BC12L, TP53I3, LIN7A, SEC24B, STBD1, ENG, KRT7, APEX1, TRAP1, GTF3C5, FOXK1, NUMA1, TMED10, TNRC6B, REL, ZW10, SNX1, DLST, IST1, CYCS,
EWSR1, YTHDF2, CAPZA2, ANAPC7, MYO6, HSPD1, RBM27, CAMK4, RRP1, COASY, PLEK2, LGALS3BP, IGF2BP2, ICAM1, RBM12, SFN, PRMT5, MCM2, DDX24, DMAP1, PLOD1, GLB1, NOB1, TSG101, LRRC1,
NELFB, FXR1, BRD8, RAD50, ACAA1, ANK2, CNOT1, RAVER1, SMCHD1, LIMA1, CALCOCO2, TUT4, ARF3, GSTP1, PTBP3, AP2S1, VDAC3, NME1, PRPF38B, UCHL1, RAD52, TUFM, NF1, DIS3, NUDT21,
CMBL, SGPL1, GABARAPL1, PPP2R2D, SLIRP, TPI1, ST13P4, PLRG1, SEPTIN11, RAE1, TTLL12, BUD23, POLR1A, CLTCL1, PTMA, POLDIP3, VBP1, RBM15B, CCT5, RPLP2, MX1, SERPINB9, SRSF6, PRPH, SIN3A,
STON2, PGK1, HLA-B, GSTM1, ARRB2, ALYREF, FTO, MSH2, ANKFY1, RPTN, RPS18, GRB10, NUF2, XRCC6, SEPTIN9, RNPS1, RPL5, IGF2R, TMED9, PCP4, EIF3G, ARHGEF12, STAU1, PTGES3, BRIX1,
RPA3, ACBD5, MRPS23, U2AF2, MARK4, IRF3, SRRM2, CSDE1, RPS17, ACAD9, RPL36AL, WDR48, PAK5, PFN1, KRT35, CYTH2, PRKAR2B, RNF130, SNRNP40, KRT1, CDK13, FBXO22, SRSF3, GMPPA, HNRNPL,
PSMA5, RPL23, TCERG1, KRT8, GSN, ARG1, MPP2, CTSA, ACADM, BPNT1, PSMC5, RUVBL1, RECQL, CAB39, MVP, AHSA1, KLC4, CDKN2AIP, SQOR, IDH1, ZNFX1, COPS3, CYFIP1, LSM6, SRPK1,
CFAP410, IARS1, UBE2M, SERPINH1, RPS5, PLLP, DCPH1, H2AC25, DDX47, FER, EIF4E, PDCD6, STS, PPIB, SARNP, ATG4B, GMDS, H2BC14, EXOSC3, PLS3, CBS, DUT, SUMO1, FNTB, SDC3,
IDH2, POLD3, EIF3F, RPS16, CTTN, EIF3K, ELP1, PRDX1, CASP3, FHOD1, RHOC, ADAMTSL4, PPM1E, SEPTIN2, NUDT16L1, AZGP1, MAP1S, RPN2, TRMT1L, IGF2BP3, ESYT1, RIPK2, CCT4, GRWD1, MRPL19,
LYN, SERPINB12, HBS1L, F8, ARPC3, NCOR1, CD59, TUBB4A, UBA52, NAPA, TSR1, PALM2AKAP2, SETX, DST, TMEM160, NEDD8, NIPSNAP2, RPS3, HNRNPF, TTC39B, LRPPRC, DTD1, EIF3L, HOXC10, KRAS,
EIF5A, RBM39, TWF2, WDR26, SSUH2, NOP2, POT1, TNFAIP2, CLIC1, TNK1, ITGA11, RPS8, POFUT2, LRWD1, PUM1, NBN, GUK1, RPL22, POLR2A, PFDN5, AP3D1, VCP, H2BC5, COPRS, CES2,
HAUS7, G3BP1, MAPK7, PSMB3, WDR1, CRISPLD2, PRKAB2, RBM26, ABCD3, NIBAN2, DOK7, RACGAP1, BTK, CNDP2, CLTB, NSMAF, UBA1, PSMA2, ADD3, CSK, FNTA, HSPA8, ARF5, CCAR1, PRPF6,
MAP2K4, NCBP1, PPP3CB, RPA1, GOLGA2, NEFM, H3-3A, SLC25A3, CSTF3, MTDH, ALPP, IMMT, MME, GNPAT, AKAP1, COL8A1, ANXA2, DTYMK, TUBGCP4, TMEM109, SPR, PEBP1, EP300, RPL18A, AARS1,
WDR45B, HDAC6, PTBP2, PSMD11, HUWE1, CSTF2, DDX5, ANP32B, YBEY, PRKAR1A, SEC22B, ZC3H15, UBA5, POLR3E, HADHB, MLEC, SFI1, SAR1A, ADNP, SF3B1, S100A2, SNRPC, TMED2, CUL4B, TSPAN8,
WNK1, PRPF39, MTA2, ITGB4, ANGPT2, NIF3L1, MBNL1, AGO3, AGO2, NCOA5, PRKAG1, VASP, SRRT, HSDL2, FANCI, RBM17, PPP2R2B, TPP1, TOMM34, CPM, BUD31, MTPN, PSEN1, KNTC1, MCCC1,
NCOA7, NFKB1, COPS7B, AP2B1, TOP2A, WDR18, PHGDH, RPL29, SLC25A24, RAB11FIP5, GAK, ANXA1, GADD45A, APMAP, POTEKP, AIMP1, TACSTD2, ARL2, SNRPE, SSBP1, SCAP, EIF3C, ACD, RARS1, CNOT12,
ATP6V1A, PFN2, S100A16, INTS8, STK24, SNCA, RPS14, PKM, CDSN, NR1H4, QRICH2, HNF4G, UCHL5, ARHGEF2, GSS, TBC1D15, SYNE1, ENO2, CHD8, NSRP1, MYCBP2, HSPA7, SYNCRIP, PRKN, NSUN5,
ACOT7, ESR1, PPID, ZC3HAV1L, AGL, ACSM3, WRNIP1, MCM4, GM2A, PFKM, ARHGEF6, ATXN1, PCBP1, ABCE1, NFKB2, VTN, SREK1, SUPT5H, LAMB2, CHD4, CAP1, U2AF1, BCAS2, SPATA24, MYOCD,
KRT2, GALK1, WDR36, LSM2, RBMXL2
